increased presacral vertebrae number
Mus musculus (genes given as human orthologs), Harmonizome dataset MPO Gene-Phenotype Associations

greater number of the vertebrae anterior to the sacrum (Mammalian Phenotype Ontology, MP_0000464)

Link: http://www.informatics.jax.org/searches/Phat.cgi?id=MP:0000464
Set type: phenotype
Association: gene-phenotype associations from phenotyping studies of knockout mice
Measurement: association by various assays depending on phenotype

Genes (13):
- OAS1 (2'-5'-oligoadenylate synthetase 1)
- RPL24 (ribosomal protein L24)
- RPL38 (ribosomal protein L38)
- HOXA11 (homeobox A11)
- KDM7A (lysine demethylase 7A)
- ACVR2B (activin A receptor type 2B)
- GDF11 (growth differentiation factor 11)
- HOXA10 (homeobox A10)
- NPR3 (natriuretic peptide receptor 3)
- HOXD11 (homeobox D11)
- ZBTB16 (zinc finger and BTB domain containing 16)
- DSCC1 (DNA replication and sister chromatid cohesion 1)
- PCSK5 (proprotein convertase subtilisin/kexin type 5)
